Phenotype: Fructose intolerance
Organism: Homo sapiens
Source: Human Phenotype Ontology gene annotations
Reduced intestinal absorption of fructose. Breath testing after ingestion of fructose has been widely adopted as a standard method of identifying fructose malabsorption and intolerance. A dose of 25 g of fructose dissolved in a 10% solution is generally accepted as the appropriate dose of fructose for clinical use of H2 and CH4 breath testing. High levels of hydrogen in exhaled breath subsequent hours indicate fructose intolerance. Presence of malabsorption and reproduction of symptoms during a breath test provides the best objective evidence and symptom correlation for fructose intolerance.
Identifier: HP:0005973
Synonyms: Fructose malabsorption
Parent terms: is a Impairment of fructose metabolism

Genes with this phenotype in their diseases (1):
- ALDOB (aldolase, fructose-bisphosphate B): hereditary fructose intolerance (OMIM:229600)
